GO term: protein demethylation
Species: Dictyostelium discoideum
Database: Gene Ontology annotations
Description: The removal of a methyl group, from a protein amino acid. A methyl group is derived from methane by the removal of a hydrogen atom.
Identifier: GO:0006482
Synonyms: protein amino acid demethylation
Parent terms: is a protein dealkylation; is a demethylation
Aspect: biological process
Evidence codes: ISS sequence or structural similarity

Genes annotated directly (1):
- ppme1 (protein phosphatase methylesterase 1): acts upstream of or within, ISS
